skin melanoma
Rattus norvegicus, Rat Genome Database disease ontology annotations

A skin cancer that has material basis in melanocytes.

Identifier: DOID:8923
Synonyms: cutaneous malignant melanoma; cutaneous melanoma; hereditary dysplastic nevus syndrome; malignant melanoma of skin
Parent terms: is a melanoma; is a skin cancer
Child terms with annotated genes: spitzoid melanoma (1); familial melanoma (13)
Evidence codes: ISO sequence orthology; ISS sequence or structural similarity

Genes annotated directly (53):
- Aff4 (ALF transcription elongation factor 4): disease progression, ISO PMID:33417923
- Agt (angiotensinogen): ISO PMID:19394758
- Arhgap44 (Rho GTPase activating protein 44): severity, ISO PMID:28510328
- Bap1 (BRCA1 associated deubiquitinase 1): ISO from CTD PMID:25231345
- Birc2 (baculoviral IAP repeat-containing 2): exacerbates, ISO PMID:31964418
- Braf (B-Raf proto-oncogene, serine/threonine kinase): ISO from CTD; ISO from ClinVar PMID:12068308; ISO from ClinVar PMID:24446311
- Brca2 (BRCA2, DNA repair associated): ISO from ClinVar PMID:15145354 | disease progression, ISO PMID:25243787
- Ccl2 (C-C motif chemokine ligand 2): disease progression, ISO PMID:17169533
- Cd40 (CD40 molecule): disease progression, ISO PMID:8952530
- Cdk4 (cyclin-dependent kinase 4): ISO from CTD; ISO from ClinVar PMID:11756559
- Cdkn2a (cyclin-dependent kinase inhibitor 2A): ISO PMID:10338331; ISO from ClinVar PMID:10491434; ISO PMID:20653773; 1 more
- Chaf1b (chromatin assembly factor 1 subunit B): severity, ISO PMID:20178651
- Chek2 (checkpoint kinase 2): ISO from ClinVar PMID:10617473
- Cnr1 (cannabinoid receptor 1): ISO from CTD PMID:28131817
- Creb1 (cAMP responsive element binding protein 1): ISO from CTD PMID:29179997
- Ctcf (CCCTC-binding factor): ISO PMID:27974201
- Ctnnb1 (catenin beta 1): ISO from ClinVar PMID:10192393
- Ddr1 (discoidin domain receptor tyrosine kinase 1): severity, ISO PMID:31271515 | treatment, ISO PMID:31271515
- Dnmt3b (DNA methyltransferase 3 beta): disease progression, ISO PMID:21081840
- Eml1 (EMAP like 1): disease progression, ISO PMID:34249459
- Fanca (FA complementation group A): disease progression, ISO PMID:25243787
- Fancd2 (FA complementation group D2): ISO PMID:21697891
- Fbxw7 (F-box and WD repeat domain containing 7): ISO from ClinVar PMID:25741868
- Gpx1 (glutathione peroxidase 1): ISO PMID:29535818
- Grm1 (glutamate metabotropic receptor 1): ISS from MouseDO
- Gstm1 (glutathione S-transferase mu 1): susceptibility, ISO PMID:11352862
- Gstt1 (glutathione S-transferase theta 1): susceptibility, ISO PMID:11352862
- Hif1a (hypoxia inducible factor 1 subunit alpha): ISO PMID:19558170
- Hras (HRas proto-oncogene, GTPase): ISO from ClinVar PMID:11150980
- Icam1 (intercellular adhesion molecule 1): disease progression, ISO PMID:16313300
- Idh1 (isocitrate dehydrogenase (NADP(+)) 1): ISO from ClinVar PMID:18772396
- Jmjd6 (jumonji domain containing 6, arginine demethylase and lysine hydroxylase): ISO from CTD PMID:30619488
- Lrrc56 (leucine rich repeat containing 56): ISO from ClinVar PMID:11150980
- Mc1r (melanocortin 1 receptor): ISO from CTD
- Mir21 (microRNA 21): disease progression, ISO PMID:26150475
- Mitf (melanocyte inducing transcription factor): ISO from ClinVar PMID:10578055; ISO from CTD PMID:22012259
- Mmp1 (matrix metallopeptidase 1): ISO PMID:20655738 | disease progression, ISO PMID:22198560
- Mmp2 (matrix metallopeptidase 2): ISO PMID:12404291; ISO PMID:20966734 | severity, ISO PMID:18251742
- Mmp9 (matrix metallopeptidase 9): ISO PMID:12404291 | disease progression, ISO PMID:17346338
- Naip6 (NLR family, apoptosis inhibitory protein 6): exacerbates, ISO PMID:31964418
- Oca2 (OCA2 melanosomal transmembrane protein): susceptibility, ISO PMID:15889046; ISO PMID:19710684; ISO PMID:24617981
- Pdcd4 (programmed cell death 4): disease progression, ISO PMID:26150475
- Pik3ca (phosphatidylinositol-4,5-bisphosphate 3-kinase, catalytic subunit alpha): ISO from ClinVar PMID:15016963
- Pot1 (protection of telomeres 1): ISO from ClinVar PMID:24686846; ISO from ClinVar PMID:28492532
- Pten (phosphatase and tensin homolog): ISO from ClinVar PMID:10866302; ISO from ClinVar PMID:1097835
- Stat3 (signal transducer and activator of transcription 3): disease progression, ISO PMID:21876460
- Stk11 (serine/threonine kinase 11): ISO from CTD; ISO from ClinVar PMID:10201537; ISO from ClinVar PMID:19340305; 1 more
- Tert (telomerase reverse transcriptase): ISO from CTD
- Tp53 (tumor protein p53): ISO from ClinVar PMID:10064694; ISO from ClinVar PMID:27189670; ISO from ClinVar PMID:27493922; 1 more
- Tp73 (tumor protein p73): ISO PMID:30420492
- Tyr (tyrosinase): susceptibility, ISO PMID:21906913
- Vdr (vitamin D receptor): susceptibility, ISO PMID:16990805
- Xrcc3 (X-ray repair cross complementing 3): ISO from CTD

Shown not to apply (1):
- Vdr : no association, ISO PMID:19615888; ISO PMID:22576141

Further genes annotated to more specific terms (3):
- Marchf9 (membrane associated ring-CH-type finger 9)
- Nras (NRAS proto-oncogene, GTPase)
- Tspan31 (tetraspanin 31)
